Organism: Mus musculus
Source: MSigDB 2026.2.Mm, Mammalian Phenotype Ontology

Members (121):
- Clcn7 (chloride channel, voltage-sensitive 7)
- C3 (complement component 3)
- Mir338 (microRNA 338)
- Fblim1 (filamin binding LIM protein 1)
- Pth (parathyroid hormone)
- Cyp19a1 (cytochrome P450, family 19, subfamily a, polypeptide 1)
- Ppard (peroxisome proliferator activator receptor delta)
- Ctsl (cathepsin L)
- Hcst (hematopoietic cell signal transducer)
- Fgfr3 (fibroblast growth factor receptor 3)
- Inpp5d (inositol polyphosphate-5-phosphatase D)
- Irs1 (insulin receptor substrate 1)
- P2rx7 (purinergic receptor P2X, ligand-gated ion channel, 7)
- Ibsp (integrin binding sialoprotein)
- Pcdh7 (protocadherin 7)
- Farp2 (FERM, RhoGEF and pleckstrin domain protein 2)
- Cnot3 (CCR4-NOT transcription complex, subunit 3)
- Gnptab (N-acetylglucosamine-1-phosphate transferase, alpha and beta subunits)
- Gata1 (GATA binding protein 1)
- Gab2 (growth factor receptor bound protein 2-associated protein 2)
- Mc4r (melanocortin 4 receptor)
- Csf1 (colony stimulating factor 1 (macrophage))
- Sh3bp2 (SH3-domain binding protein 2)
- Plcg2 (phospholipase C, gamma 2)
- Pdk4 (pyruvate dehydrogenase kinase, isoenzyme 4)
- Dmp1 (dentin matrix protein 1)
- Gt(ROSA)26Sor (gene trap ROSA 26, Philippe Soriano)
- Id1 (inhibitor of DNA binding 1, HLH protein)
- Stat1 (signal transducer and activator of transcription 1)
- Selenow (selenoprotein W)
- Wdr1 (WD repeat domain 1)
- Tob2 (transducer of ERBB2, 2)
- Egr1 (early growth response 1)
- Tmem64 (transmembrane protein 64)
- Thrb (thyroid hormone receptor beta)
- Clec2d (C-type lectin domain family 2, member d)
- Tnfrsf11b (tumor necrosis factor receptor superfamily, member 11b (osteoprotegerin))
- Camk4 (calcium/calmodulin-dependent protein kinase IV)
- Rab33b (RAB33B, member RAS oncogene family)
- Notch2 (notch 2)
- Wrn (Werner syndrome RecQ like helicase)
- Mtnr1a (melatonin receptor 1A)
- Rassf2 (Ras association (RalGDS/AF-6) domain family member 2)
- Limd1 (LIM domains containing 1)
- Col10a1 (collagen, type X, alpha 1)
- Ciita (class II transactivator)
- Lif (leukemia inhibitory factor)
- Rgs10 (regulator of G-protein signalling 10)
- Nos2 (nitric oxide synthase 2, inducible)
- Nfkb1 (nuclear factor of kappa light polypeptide gene enhancer in B cells 1, p105)
- Trpv5 (transient receptor potential cation channel, subfamily V, member 5)
- Tnfsf11 (tumor necrosis factor (ligand) superfamily, member 11)
- Gulp1 (GULP, engulfment adaptor PTB domain containing 1)
- Thra (thyroid hormone receptor alpha)
- Esrra (estrogen related receptor, alpha)
- Il6st (interleukin 6 signal transducer)
- Vcp (valosin containing protein)
- Fosl2 (fos-like antigen 2)
- Notch3 (notch 3)
- Tcf7 (transcription factor 7, T cell specific)
- Gpr55 (G protein-coupled receptor 55)
- Dpp3 (dipeptidylpeptidase 3)
- Ccl2 (C-C motif chemokine ligand 2)
- Tmem178 (transmembrane protein 178)
- Ighm (immunoglobulin heavy constant mu)
- Idh2 (isocitrate dehydrogenase 2 (NADP+), mitochondrial)
- Lrp5 (low density lipoprotein receptor-related protein 5)
- Hfe (homeostatic iron regulator)
- Tnfrsf11a (tumor necrosis factor receptor superfamily, member 11a, NFKB activator)
- Ebf1 (early B cell factor 1)
- Npy2r (neuropeptide Y receptor Y2)
- Lrrk1 (leucine-rich repeat kinase 1)
- Ankrd11 (ankyrin repeat domain 11)
- Ncor2 (nuclear receptor co-repressor 2)
- Cemip (cell migration inducing protein, hyaluronan binding)
- Ctsk (cathepsin K)
- Ggt1 (gamma-glutamyltransferase 1)
- Mmp2 (matrix metallopeptidase 2)
- Fam210a
- Ager (advanced glycosylation end product-specific receptor)
- Ly6a (lymphocyte antigen 6 family member A)
- Mitf (melanogenesis associated transcription factor)
- Cldn18 (claudin 18)
- Sgpl1 (sphingosine phosphate lyase 1)
- Tcirg1 (T cell, immune regulator 1, ATPase, H+ transporting, lysosomal V0 protein A3)
- Sfrp4 (secreted frizzled-related protein 4)
- Dkk2 (dickkopf WNT signaling pathway inhibitor 2)
- Iapp (islet amyloid polypeptide)
- Ano5 (anoctamin 5)
- Esr1 (estrogen receptor 1 (alpha))
- C5ar1 (complement component 5a receptor 1)
- C3ar1 (complement component 3a receptor 1)
- Itln1 (intelectin 1 (galactofuranose binding))
- Pmepa1 (prostate transmembrane protein, androgen induced 1)
- Ccr2 (C-C motif chemokine receptor 2)
- Kl (klotho)
- Lifr (LIF receptor alpha)
- Cartpt (CART prepropeptide)
- Snx10 (sorting nexin 10)
- Nlrp3 (NLR family, pyrin domain containing 3)
- Nfe2 (nuclear factor, erythroid derived 2)
- Sqstm1 (sequestosome 1)
- Cebpb (CCAAT/enhancer binding protein beta)
- Zfp467 (zinc finger protein 467)
- Fos (Fos proto-oncogene, AP-1 transcription factor subunit)
- Postn (periostin, osteoblast specific factor)
- Bbln (bublin coiled coil protein)
- Suco (SUN domain containing ossification factor)
- Spp1 (secreted phosphoprotein 1)
- Cd47 (CD47 antigen (Rh-related antigen, integrin-associated signal transducer))
- Hspg2 (perlecan (heparan sulfate proteoglycan 2))
- Itgb3 (integrin beta 3)
- Irak3 (interleukin-1 receptor-associated kinase 3)
- Hivep3 (human immunodeficiency virus type I enhancer binding protein 3)
- Msx2 (msh homeobox 2)
- Cyp27b1 (cytochrome P450, family 27, subfamily b, polypeptide 1)
- Pthlh (parathyroid hormone-like peptide)
- Inpp4b (inositol polyphosphate-4-phosphatase, type II)
- Akr1a1 (aldo-keto reductase family 1, member A1)
- Sparc (secreted acidic cysteine rich glycoprotein)
- Sostdc1 (sclerostin domain containing 1)

Gene set: MP_ABNORMAL_OSTEOCLAST_CELL_NUMBER
deviation from the average number of the specialized phagocytic cells associated with the absorption and removal of the mineralized matrix of bone tissue
Exact source: MP:0004983
